ZNF217
Homo sapiens, miEAA, miRTarBase mature

microRNAs (26):
hsa-miR-6835-3p hsa-miR-130b-3p hsa-miR-330-3p hsa-miR-22-3p hsa-miR-7152-5p hsa-miR-524-5p hsa-miR-15b-5p hsa-miR-520d-5p hsa-miR-93-5p hsa-miR-21-5p hsa-miR-203a-5p hsa-miR-19b-3p hsa-miR-106a-3p hsa-miR-3074-5p hsa-miR-4317 hsa-miR-374a-5p hsa-miR-5189-3p hsa-miR-19a-3p hsa-miR-24-3p hsa-miR-33a-5p hsa-miR-3124-3p hsa-miR-142-3p hsa-miR-378a-5p hsa-miR-1200 hsa-miR-200c-3p
hsa-miR-3177-5p
